SPOPL (Homo sapiens): relations recorded in curated interaction databases

SPOPL interacts with ANKFY1 (BioGRID) [PMID 33961781]; ATF2 (IntAct/BioGRID) [PMID 32296183]; BBS5 (BioGRID) [PMID 33961781]; CREB5 (IntAct/BioGRID) [PMID 32296183]; EPS15 (BioGRID) [PMID 27008177]; GTF2IRD1 (BioGRID) [PMID 33961781]; HOMER1 (BioGRID) [PMID 33961781]; HOMER2 (BioGRID) [PMID 33961781]; HOMER3 (BioGRID) [PMID 33961781]; KPNA5 (IntAct/BioGRID) [PMID 25416956, 31515488, 33961781]; MYD88 (IntAct/BioGRID) [PMID 32296183]; NUP50 (BioGRID) [PMID 33961781]; RXRB (IntAct/BioGRID) [PMID 32296183]; SPOP (BioGRID) [PMID 33961781].